Organism: Danio rerio
Source: Gene Ontology annotations
Aspect: cellular component
Evidence codes: IBA biological aspect of ancestor

Genes annotated directly (2):
- tent4b (terminal nucleotidyltransferase 4B): part of, IBA
- zcchc7 (zinc finger, CCHC domain containing 7): part of, IBA

GO term: TRAMP complex
A multiprotein complex having distributive polyadenylation activity of a variety of RNA substrates including hypomodified and incorrectly folded tRNAs, pre-snRNAs, pre-snoRNAs, incorrectly spliced or processed pre-mRNAs, cryptic unstable transcripts (CUTs), pre-rRNAs and rRNA fragments released as part of rRNA processing. In S. cerevisiae, the complex consists of either Pap2 (also known as Trf4) or Trf5, Air1 or Air2, and Mtr4, and is involved in RNA 3'-end processing and in RNA surveillance and quality control.
Identifier: GO:0031499
Parent terms: is a nuclear protein-containing complex
